parasitic helminthiasis infectious disease
Danio rerio, Alliance of Genome Resources disease annotations

A parasitic infectious disease that occurs when part of the body is infested with parasitic worms such as cestodes, nematodes and trematodes.

Identifier: DOID:883
Synonyms: helminthiases; helminthiasis; helminth infection; helminthosis; nematomorpha infection; nematomorpha infections
Parent terms: is a parasitic infectious disease
Child terms with annotated genes: hymenolepiasis (1); trichostrongyloidiasis (1); clonorchiasis (2); echinococcosis (13); Nematode Infections (8); Trematode Infections (30); Animal Helminthiasis (1); Cestode Infections (13)
Evidence codes: IEA electronic annotation

Associated genes (3):
- cyp1a (cytochrome P450, family 1, subfamily A): marker via orthology, IEA based on Cyp1a1 (Rno)
- muc2.1 (mucin 2.1): marker via orthology, IEA based on Muc2 (Rno)
- tnfrsf1a (tumor necrosis factor receptor superfamily, member 1a): marker via orthology, IEA based on Tnfrsf1a (Rno)

Further genes annotated to more specific terms (43):
- actr3 (actin related protein 3)
- bud31 (BUD31 spliceosome associated protein)
- cd28 (CD28 molecule)
- cd86 (CD86 molecule)
- ctsba (cathepsin Ba)
- ctsbb (cathepsin Bb)
- fas (Fas cell surface death receptor)
- faslg (Fas ligand (TNF superfamily, member 6))
- foxp1b (forkhead box P1b)
- gbgt1l1 (globoside alpha-1,3-N-acetylgalactosaminyltransferase 1, like 1)
- gbgt1l9 (globoside alpha-1,3-N-acetylgalactosaminyltransferase 1, like 9)
- glud1a (glutamate dehydrogenase 1a)
- glud1b (glutamate dehydrogenase 1b)
- igf2a (insulin like growth factor 2a)
- igf2b (insulin like growth factor 2b)
- ihha (Indian hedgehog signaling molecule a)
- ihhb (Indian hedgehog signaling molecule b)
- il13 (interleukin 13)
- il4 (interleukin 4)
- krt18a.1 (keratin 18a, tandem duplicate 1)
- krt18a.2 (keratin 18a, tandem duplicate 2)
- krt18b (keratin 18b)
- mhc1laa (major histocompatibility complex class I LAA)
- mhc1lba (major histocompatibility complex class I LBA)
- mhc1lca (major histocompatibility complex class I LCA)
- mhc1lea (major histocompatibility complex class I LEA)
- mhc1lfa (major histocompatibility complex class I LFA)
- mhc2d8.45b1 (major histocompatibility complex class II d8.45b1)
- mhc2daa (major histocompatibility complex class II DAA gene)
- mhc2dab (major histocompatibility complex class II DAB gene)
- mhc2dbb (major histocompatibility complex class II DBB gene)
- mhc2dcb (major histocompatibility complex class II DCB gene)
- mhc2dga (major histocompatibility complex class II DGA gene)
- mhc2dgb (major histocompatibility complex class II DGB gene)
- mir223 (microRNA 223)
- serpinf1 (serpin peptidase inhibitor, clade F (alpha-2 antiplasmin, pigment epithelium derived factor), member 1)
- si:busm1-194e12.8 (si:busm1-194e12.8)
- slc17a8 (solute carrier family 17 member 8)
- stat6 (signal transducer and activator of transcription 6, interleukin-4 induced)
- timd4 (T cell immunoglobulin and mucin domain containing 4)
- tlr2 (toll-like receptor 2)
- tlr4ba (toll-like receptor 4b, duplicate a)
- zgc:123107 (zgc:123107)
